Organism: Homo sapiens
Source: miEAA, NPInter mature

microRNAs (40):
hsa-miR-1250-5p, hsa-miR-1298-5p, hsa-miR-140-3p, hsa-miR-149-3p, hsa-miR-16-1-3p, hsa-miR-182-3p, hsa-miR-186-3p, hsa-miR-203a-3p, hsa-miR-2054, hsa-miR-212-5p, hsa-miR-26a-1-3p, hsa-miR-26a-2-3p, hsa-miR-29a-3p, hsa-miR-300, hsa-miR-31-5p, hsa-miR-3145-3p, hsa-miR-339-5p, hsa-miR-365a-3p, hsa-miR-365b-3p, hsa-miR-369-3p, hsa-miR-374a-3p, hsa-miR-374b-3p, hsa-miR-381-3p, hsa-miR-410-3p, hsa-miR-4263,
hsa-miR-4320, hsa-miR-450b-3p, hsa-miR-500a-3p, hsa-miR-532-3p, hsa-miR-549a-3p, hsa-miR-576-3p, hsa-miR-590-3p, hsa-miR-607, hsa-miR-615-3p, hsa-miR-618, hsa-miR-627-5p, hsa-miR-630, hsa-miR-655-3p, hsa-miR-744-3p, hsa-miR-891b

microRNA set: RAN
